# exocytic insertion of neurotransmitter receptor to postsynaptic membrane

Organism: Canis lupus familiaris
Source: Gene Ontology annotations
Aspect: biological process
Evidence codes: IEA electronic annotation

The exocytic fusion of neurotransmitter receptor containing vesicles with the postsynaptic membrane resulting in the integration of NT receptors, enabling them to participate in neurotransmitter reception. This process includes tethering and docking steps that prepare vesicles for fusion.

Genes annotated directly (3):
- EXOC4 (exocyst complex component 4): involved in, IEA
- STX1B (syntaxin 1B): involved in, IEA
- STX3 (syntaxin 3): involved in, IEA

Identifier: GO:0098967
Parent terms: is a exocytosis; is a regulation of postsynaptic membrane neurotransmitter receptor levels; part of neurotransmitter receptor transport to postsynaptic membrane
